Organism: Homo sapiens
Source: Harmonizome dataset Pathway Commons Protein-Protein Interactions
Set type: interacting protein
Association: protein-protein associations from low-throughput or high-throughput protein-protein interaction data
Measurement: association by data aggregation

Genes (16):
- ARF1 (ARF GTPase 1)
- DRD2 (dopamine receptor D2)
- DRD3 (dopamine receptor D3)
- DRD5 (dopamine receptor D5)
- DTX2 (deltex E3 ubiquitin ligase 2)
- ELAVL1 (ELAV like RNA binding protein 1)
- GRK2 (G protein-coupled receptor kinase 2)
- IL1RAPL1 (interleukin 1 receptor accessory protein like 1)
- KCND2 (potassium voltage-gated channel subfamily D member 2)
- KDM3B (lysine demethylase 3B)
- KIF21A (kinesin family member 21A)
- NAF1 (nuclear assembly factor 1 ribonucleoprotein)
- PI4KB (phosphatidylinositol 4-kinase beta)
- SNRPB (small nuclear ribonucleoprotein polypeptides B and B1)
- SRP68 (signal recognition particle 68)
- UBC (ubiquitin C)

Gene list: NCS1
neuronal calcium sensor 1. This gene is a member of the neuronal calcium sensor gene family, which encode calcium-binding proteins expressed predominantly in neurons. The protein encoded by this gene regulates G protein-coupled receptor phosphorylation in a calcium-dependent manner and can substitute for calmodulin. The protein is associated with secretory granules and modulates synaptic transmission and synaptic plasticity. Multiple transcript variants encoding different isoforms have been found for this gene. [provided by RefSeq, Jul 2008] (NCBI Entrez Gene Database, 23413)
Link: http://www.ncbi.nlm.nih.gov/gene/23413
